# ZNF385C (zinc finger protein 385C)

Organism: Homo sapiens
Source: ChEA3 tissue library, pancreas
Content: genes co-expressed with the factor in samples of this tissue

Co-expressed genes (300):
ACOT11, RASEF, CSPG4P12, NADSYN1, CATSPERG, DNAH17, ASB3, CCDC122, CFAP69, TMEM182, RP11-307A17.2, SLC22A20P, C4orf36, CFAP74, RPS6KA5, CA5A, CHST12, MYO15A, HTN1, FAM221A, RDH16, ALPK1, TRIM73, RNASE10, C2CD3,
ALOX12P2, GRM6, MTRFR, HELB, ASTN2, GOLGA2P5, CTD-3088G3.8, WDPCP, SMG1P7, RP11-124L9.2, PIGL, CACNB4, TPCN2, HINFP, PEAK1, LTO1, NOPCHAP1, WTIP, KYNU, AMDHD1, FTO, KIR3DX1, TMEM212, ZNF611, RPAP2,
ADAM32, ZNF519, MYLK3, AC017081.1, AC017081.3, HLA-DQA1, KPNA5, RNFT2, ANKLE1, FRK, CASP10, ZBTB8B, AP4S1, IGHVII-30-43, ADGRD2, ACBD7, PARP15, PCDHA4, RP5-1000K24.2, MRPS5, ARL17A, POTEC, HTRA4, CFLAR, RP11-1023L17.2,
OLA1P3, KLRD1, MS4A4E, C2orf81, ZNF562, SLC24A4, SLC27A5, CLN5, KIAA1328, KLHL33, STARD9, C4BPB, CCDC30, ZC3H11D, ZNF37BP, GNRHR2, FER1L5, ZNF471, KRT42P, CHRNA7, FSIP2, PABIR3, WDR97, LINC02898, GTF2IP7,
HLA-V, SPEF2, KCNE1, CYP4F8, SULT1B1, TPH2, TMC2, HEMK1, CRYBB2P1, SAG, ACSF3, BORCS8, KIF6, FGF13, KCNV1, FAM86B3P, CYB5R5, EPB41L4A, MYOM3, ACSM2A, KCNB1, CTCFL, SLC2A5, GOSR1, ZNF445,
CDKL5, TMEM45A, GTF2IP13, NTRK3, TRPV3, GYG2P1, RAD51D, CYSLTR1, RILPL2, PKD1L2, RP11-10O17.1, ABCA9, CCDC125, APOL4, DDHD1, KIAA2012, ARHGAP22, PLEKHD1, PRDM7, SLC22A25, ODF2L, L2HGDH, STRC, C15orf40, TOGARAM2,
NIBAN3, GTF2IRD2, TSSC2, MORC4, ZNF506, GK5, RP11-153M7.3, METTL21A, CSPG4P10, AKR1B15, LILRB5, INO80C, TIGD1, NXNL2, GATAD1, REXO1L1P, FBXO15, CCDC169, CICP4, FAM228B, SFXN2, XKR5, PRSS27, GSTM2, CDH8,
TTC34, C12orf76, PPP5D1P, MTO1, GLIPR1L2, CCL16, C5AR2, BBS5, BCAS3, RGR, CHP2, CCDC27, SLC14A2, CICP27, TSPAN10, RBM28, CCDC180, WFDC1, INTU, MORN1, LILRB4, STK33, KCNG4, POLR1HASP, PEX26,
RP11-455G16.1, RP11-989E6.11, EPPIN, CFAP92, PLA2G2F, IYD, CLK3, CICP13, LDHAL6CP, HNRNPA1P54, RP5-1063M23.3, PXMP4, ZKSCAN3, SYNPO2L, RP11-726G1.1, AL023806.1, POU2AF1, FAM227A, EFCAB6, ERVW-1, FAM241A, ZNF556, GOLGA8R, ABCA6, AC008132.13,
SFT2D2, USHBP1, SPN, SRARP, SLC35E3, ZNF200, MCF2L2, ATXN3, SHISA9, DNAH11, DNM1P51, USP6, CLEC18A, ZNF793, TBC1D29P, TEX9, CPN2, LRRC57, ZNF788P, ADGRE2, ABCB9, OR7E94P, ABCA13, GALR1, CES3,
SMAD2, KLF8, MGAT4C, GADL1, ZNF8, TIMM23B, ALG11, PUS7L, HCAR1, DNAAF4, MED9, PATE4, PDE6A, CYP2E1, SLCO1A2, PRB4, SFTPB, EFCAB12, CEP89, GOLGA6L22, AC004813.1, CASP16P, HLA-L, RP11-169L17.3, SHC4,
ACSM2B, ANKRD20A19P, EPS15P1, ZNF665, NANOG, NOS2P3, MIPOL1, IGFL4, ZNF26, DACT3, BX004987.1, TBC1D3B, BLOC1S6, ACSBG1, MYORG, PRSS40A, CAPS2, OPHN1, CROCCP2, TBC1D3P5, TBC1D8B, OPA3, KLK3, RP11-402K9.1, TPD52L1
